Compound: PD218027
Species: Homo sapiens
Database: Probes & Drugs

Targets (4):
- ADRA1A (adrenoceptor alpha 1A): biochemical pActivity 5.64
- ADRA1B (adrenoceptor alpha 1B): biochemical pActivity 5.64
- ADRA1D (adrenoceptor alpha 1D): biochemical pActivity 5.64
- DRD4 (dopamine receptor D4): biochemical pActivity 7.85
